Gene set: TG(20:2n6/22:5(7Z,10Z,13Z,16Z,19Z)/18:3(9Z,12Z,15Z))
Species: Homo sapiens
Database: Harmonizome dataset HMDB Metabolites of Enzymes
Link: http://www.hmdb.ca/metabolites/HMDB53621
Set type: metabolite
Association: protein-metabolite associations by manual literature curation
Measurement: association by literature curation

Genes (34):
- APOA1 (apolipoprotein A1)
- APOA4 (apolipoprotein A4)
- APOA5 (apolipoprotein A5)
- APOB (apolipoprotein B)
- APOC3 (apolipoprotein C3)
- APOE (apolipoprotein E)
- CD36 (CD36 molecule (CD36 blood group))
- CEL (carboxyl ester lipase)
- CES1 (carboxylesterase 1)
- CETP (cholesteryl ester transfer protein)
- CPT1A (carnitine palmitoyltransferase 1A)
- CPT1B (carnitine palmitoyltransferase 1B)
- CPT2 (carnitine palmitoyltransferase 2)
- DGAT1 (diacylglycerol O-acyltransferase 1)
- DGAT2 (diacylglycerol O-acyltransferase 2)
- LIPA (lipase A, lysosomal acid type)
- LIPC (lipase C, hepatic type)
- LIPE (lipase E, hormone sensitive type)
- LIPF (lipase F, gastric type)
- LIPG (lipase G, endothelial type)
- LPL (lipoprotein lipase)
- MGLL (monoglyceride lipase)
- MOGAT1 (monoacylglycerol O-acyltransferase 1)
- MOGAT2 (monoacylglycerol O-acyltransferase 2)
- MOGAT3 (monoacylglycerol O-acyltransferase 3)
- MTTP (microsomal triglyceride transfer protein)
- P4HB (prolyl 4-hydroxylase subunit beta)
- PLB1 (phospholipase B1)
- PNLIP (pancreatic lipase)
- PNLIPRP1 (pancreatic lipase related protein 1)
- PNLIPRP2 (pancreatic lipase related protein 2 (gene/pseudogene))
- PNPLA3 (patatin like domain 3, 1-acylglycerol-3-phosphate O-acyltransferase)
- PNPLA4 (patatin like domain 4, phospholipase and triacylglycerol lipase)
- SLC27A1 (solute carrier family 27 member 1)
